Organism: Homo sapiens
Source: Harmonizome dataset Pathway Commons Protein-Protein Interactions
Set type: interacting protein
Association: protein-protein associations from low-throughput or high-throughput protein-protein interaction data
Measurement: association by data aggregation

Genes (8):
- COPS6 (COP9 signalosome subunit 6)
- PIK3R1 (phosphoinositide-3-kinase regulatory subunit 1)
- SCHIP1 (schwannomin interacting protein 1)
- TNF (tumor necrosis factor)
- TUBB4B (tubulin beta 4B class IVb)
- UBC (ubiquitin C)
- UBQLN1 (ubiquilin 1)
- UBQLN4 (ubiquilin 4)

Gene list: SCG2
secretogranin II. The protein encoded by this gene is a member of the chromogranin/secretogranin family of neuroendocrine secretory proteins. Studies in rodents suggest that the full-length protein, secretogranin II, is involved in the packaging or sorting of peptide hormones and neuropeptides into secretory vesicles. The full-length protein is cleaved to produce the active peptide secretoneurin, which exerts chemotaxic effects on specific cell types, and EM66, whose function is unknown. [provided by RefSeq, Jul 2008] (NCBI Entrez Gene Database, 7857)
Link: http://www.ncbi.nlm.nih.gov/gene/7857
